# Ajmalicine hydrochloride

Organism: Homo sapiens
Source: DSigDB
Evidence: PubChem bioassay activity

Targets (4):
- ABCB1 (ATP binding cassette subfamily B member 1)
- DRD1 (dopamine receptor D1)
- DRD2 (dopamine receptor D2)
- PRNP (prion protein (Kanno blood group))
